# CIL62

Organism: Homo sapiens
Source: Probes & Drugs

Targets (20):
- HTT (huntingtin): biochemical pActivity 4.45
- HSD17B10 (hydroxysteroid 17-beta dehydrogenase 10): biochemical pActivity 5.4
- USP2 (ubiquitin specific peptidase 2): biochemical pActivity 5.9
- ALOX12 (arachidonate 12-lipoxygenase, 12S type): biochemical pActivity 4.9
- LEF: biochemical pActivity 5.7
- KDM4E (lysine demethylase 4E): biochemical pActivity 4.4
- GAA (alpha glucosidase): biochemical pActivity 4.35
- TGR: biochemical pActivity 4.65
- MAPT (microtubule associated protein tau): biochemical pActivity 4.85
- FFP: biochemical pActivity 5.1
- AGTR1 (angiotensin II receptor type 1): biochemical pActivity 5.01
- LMNA (lamin A/C): biochemical pActivity 5.55
- HPGD (15-hydroxyprostaglandin dehydrogenase): biochemical pActivity 5.5
- PKM (pyruvate kinase M1/2): biochemical pActivity 4.95
- ALOX15 (arachidonate 15-lipoxygenase): biochemical pActivity 5.5
- ALDH1A1 (aldehyde dehydrogenase 1 family member A1): biochemical pActivity 6.05
- MAPK1 (mitogen-activated protein kinase 1): biochemical pActivity 5.0
- TP53 (tumor protein p53): biochemical pActivity 4.6
- RORC (RAR related orphan receptor C): biochemical pActivity 5.35
- NPSR1 (neuropeptide S receptor 1): biochemical pActivity 4.9
